UCG codon-amino acid adaptor activity
Candida albicans SC5314, Gene Ontology annotations

A triplet codon-amino acid adaptor activity that recognizes a UCG codon.

Identifier: GO:0033408
Synonyms: TCG codon-amino acid adaptor activity
Parent terms: is a triplet codon-amino acid adaptor activity
Aspect: molecular function
Evidence codes: ISM sequence model

Genes annotated directly (1):
- tS(CGA)1 (tRNA-Ser): enables, ISM PMID:9023104
